FMN binding
Schizosaccharomyces pombe, Gene Ontology annotations

Binding to flavin mono nucleotide. Flavin mono nucleotide (FMN) is the coenzyme or the prosthetic group of various flavoprotein oxidoreductase enzymes.

Identifier: GO:0010181
Synonyms: flavin mononucleotide binding
Parent terms: is a ribonucleotide binding; is a anion binding
Aspect: molecular function
Evidence codes: IBA biological aspect of ancestor; IDA direct assay; IEA electronic annotation

Genes annotated directly (6):
- ccr1 (NADPH--hemoprotein reductase): enables, IEA; IBA
- hal3 (thymidylate synthase): enables, IDA PMID:23962284
- met10 (sulfite reductase NADPH flavoprotein subunit): enables, IBA
- SPOM_SPAC1783.01 (methionine synthase reductase): enables, IBA
- SPOM_SPBC12C2.03C (methionine synthase reductase): enables, IBA
- tah18 (NADPH-dependent diflavin oxidoreductase Tah18): enables, IEA; IBA

Genes annotated directly: enables, IEA (12):
- coq12 (NADH-dependent flavin oxidoreductase)
- glt1 (glutamate synthase Glt1)
- obr1 (NAD(P)H dehydrogenase (quinone))
- osm1 (fumerate reductase)
- pdx3 (pyridoxamine 5'-phosphate oxidase)
- sir1 (sulfite reductase beta subunit Sir1)
- SPOM_SPAC5H10.04 (NADPH dehydrogenase)
- SPOM_SPAC5H10.10 (NADPH dehydrogenase)
- SPOM_SPAPB1A11.03 (L-lactate dehydrogenase (cytochrome))
- SPOM_SPBC23G7.10C (NADH-dependent flavin oxidoreductase)
- SPOM_SPBC725.03 (pyridoxamine 5'-phosphate oxidase)
- tyw1 (wybutosine biosynthesis protein Tyw1)
